# REG1

Organism: Saccharomyces cerevisiae
Source: YeastEnrichr library PPI Hubs BioGRID 2018
Set type: interaction partners of the named gene

Genes (58):
- GLC7 (type 1 serine/threonine-protein phosphatase catalytic subunit GLC7)
- ADE16 (bifunctional phosphoribosylaminoimidazolecarboxamide formyltransferase/IMP cyclohydrolase ADE16)
- SRP1 (karyopherin alpha)
- BMH1 (14-3-3 family protein BMH1)
- PHO85 (cyclin-dependent serine/threonine-protein kinase PHO85)
- ROD1 (Rod1p)
- SPT2 (Spt2p)
- CRM1 (exportin CRM1)
- CIC1 (Cic1p)
- SOL1 (Sol1p)
- SUS1 (Sus1p)
- HTB1 (histone H2B)
- DHH1 (DExD/H-box ATP-dependent RNA helicase DHH1)
- GCN5 (histone acetyltransferase GCN5)
- BEM2 (GTPase-activating protein BEM2)
- ULP2 (SUMO protease ULP2)
- IDP3 (isocitrate dehydrogenase (NADP(+)) IDP3)
- HRK1 (putative serine/threonine protein kinase HRK1)
- ADE12 (adenylosuccinate synthase)
- TAF5 (chromatin modification protein)
- RPN11 (proteasome regulatory particle lid subunit RPN11)
- SBP1 (Sbp1p)
- SSB1 (Hsp70 family ATPase SSB1)
- HHF1 (histone H4)
- SSB2 (Hsp70 family ATPase SSB2)
- SDS22 (type 1 protein phosphatase-activating protein SDS22)
- HHT2 (histone H3)
- HOG1 (mitogen-activated protein kinase HOG1)
- BFR1 (Bfr1p)
- TPS1 (alpha,alpha-trehalose-phosphate synthase (UDP-forming) TPS1)
- NAM7 (ATP-dependent RNA helicase NAM7)
- CCT6 (chaperonin-containing T-complex subunit CCT6)
- GRR1 (SCF ubiquitin ligase complex subunit GRR1)
- HTB2 (histone H2B)
- KAP95 (karyopherin beta)
- UBP8 (ubiquitin-specific protease UBP8)
- PUF3 (mRNA-binding protein PUF3)
- SSA1 (Hsp70 family ATPase SSA1)
- PCL1 (Pcl1p)
- HHT1 (histone H3)
- SAK1 (serine/threonine protein kinase SAK1)
- MMS22 (Mms22p)
- HXK2 (hexokinase 2)
- CCR4 (CCR4-NOT core exoribonuclease subunit CCR4)
- HSP82 (Hsp90 family chaperone HSP82)
- CMR1 (Cmr1p)
- HHF2 (histone H4)
- ISW1 (chromatin-remodeling ATPase ISW1)
- GPA1 (guanine nucleotide-binding protein subunit alpha)
- SNF4 (AMP-activated serine/threonine-protein kinase regulatory subunit SNF4)
- BMH2 (14-3-3 family protein BMH2)
- SUP35 (translation termination factor GTPase eRF3)
- SGF73 (deubiquitination module subunit SGF73)
- FBP1 (fructose 1,6-bisphosphate 1-phosphatase)
- SNF1 (AMP-activated serine/threonine-protein kinase catalytic subunit SNF1)
- SGF29 (Sgf29p)
- GAL83 (Gal83p)
- CDC48 (AAA family ATPase CDC48)
